Organism: Homo sapiens
Source: Enrichr library Rummagene transcription factors
Set type: gene sets mined from supplementary tables of open-access papers
Resource: https://rummagene.com/

Genes (88):
- ADGRE2 (adhesion G protein-coupled receptor E2)
- ADGRE5 (adhesion G protein-coupled receptor E5)
- ADIPOR1 (adiponectin receptor 1)
- ANXA3 (annexin A3)
- ARL4C (ARF like GTPase 4C)
- ATP1B1 (ATPase Na+/K+ transporting subunit beta 1)
- BACH1 (BTB domain and CNC homolog 1)
- BCL2A1 (BCL2 related protein A1)
- BDH1 (3-hydroxybutyrate dehydrogenase 1)
- CD44 (CD44 molecule (IN blood group))
- CD99L2 (CD99 molecule like 2)
- CDH11 (cadherin 11)
- CEMIP (cell migration inducing hyaluronidase 1)
- CIITA (class II major histocompatibility complex transactivator)
- COL6A3 (collagen type VI alpha 3 chain)
- CORO1B (coronin 1B)
- CSF1R (colony stimulating factor 1 receptor)
- CSPG4 (chondroitin sulfate proteoglycan 4)
- DCUN1D5 (defective in cullin neddylation 1 domain containing 5)
- DDR2 (discoidin domain receptor tyrosine kinase 2)
- EBI3 (Epstein-Barr virus induced 3)
- EML2 (EMAP like 2)
- FBXO32 (F-box protein 32)
- FILIP1 (filamin A interacting protein 1)
- FLNC (filamin C)
- FN1 (fibronectin 1)
- GTF3A (general transcription factor IIIA)
- H6PD (hexose-6-phosphate dehydrogenase/glucose 1-dehydrogenase)
- HIVEP2 (HIVEP zinc finger 2)
- ICAM1 (intercellular adhesion molecule 1)
- IL1B (interleukin 1 beta)
- IL2RB (interleukin 2 receptor subunit beta)
- IL6R (interleukin 6 receptor)
- IRAK2 (interleukin 1 receptor associated kinase 2)
- IRS1 (insulin receptor substrate 1)
- ISCU (iron-sulfur cluster assembly enzyme)
- JAG1 (jagged canonical Notch ligand 1)
- JUP (junction plakoglobin)
- LAMA4 (laminin subunit alpha 4)
- LIF (LIF interleukin 6 family cytokine)
- LIPG (lipase G, endothelial type)
- LPIN3 (lipin 3)
- LRRC15 (leucine rich repeat containing 15)
- LTBP2 (latent transforming growth factor beta binding protein 2)
- LYPD1 (LY6/PLAUR domain containing 1)
- MAT1A (methionine adenosyltransferase 1A)
- MBOAT2 (membrane bound glycerophospholipid O-acyltransferase 2)
- MERTK (MER proto-oncogene, tyrosine kinase)
- MIEN1 (migration and invasion enhancer 1)
- MMP2 (matrix metallopeptidase 2)
- MMP9 (matrix metallopeptidase 9)
- MTMR14 (myotubularin related protein 14)
- MYLK (myosin light chain kinase)
- NCKAP5 (NCK associated protein 5)
- NOC4L (nucleolar complex associated 4 homolog)
- PARL (presenilin associated rhomboid like)
- PCK2 (phosphoenolpyruvate carboxykinase 2, mitochondrial)
- PLXNA4 (plexin A4)
- POLR3H (RNA polymerase III subunit H)
- PRIMPOL (primase and DNA directed polymerase)
- PTPN14 (protein tyrosine phosphatase non-receptor type 14)
- PTS (6-pyruvoyltetrahydropterin synthase)
- RAB27B (RAB27B, member RAS oncogene family)
- RAB2A (RAB2A, member RAS oncogene family)
- RB1 (RB transcriptional corepressor 1)
- RHBDF2 (rhomboid 5 homolog 2)
- RIPK4 (receptor interacting serine/threonine kinase 4)
- RITA1 (RBPJ interacting and tubulin associated 1)
- SCCPDH (saccharopine dehydrogenase (putative))
- SDC1 (syndecan 1)
- SERPINB2 (serpin family B member 2)
- SERPINE1 (serpin family E member 1)
- SH3RF1 (SH3 domain containing ring finger 1)
- SIGMAR1 (sigma receptor chaperone 1)
- SLC44A1 (solute carrier family 44 member 1)
- SMAD3 (SMAD family member 3)
- SPRY4 (sprouty RTK signaling antagonist 4)
- STARD13 (StAR related lipid transfer domain containing 13)
- STEAP3 (STEAP3 metalloreductase)
- TBCB (tubulin folding cofactor B)
- TGM2 (transglutaminase 2)
- THEMIS2 (thymocyte selection associated family member 2)
- TIAM1 (TIAM Rac1 associated GEF 1)
- TMC6 (transmembrane channel like 6)
- TMEM132B (transmembrane protein 132B)
- TNC (tenascin C)
- TNFSF15 (TNF superfamily member 15)
- UAP1 (UDP-N-acetylglucosamine pyrophosphorylase 1)

Gene set: PMC8851354-Table 5.xlsx-FUS-DDIT3 Ruxo Reg FD-bound-Supplementary Table 5 Genes Regulated By Both FUS-DDIT3 And Ruxolitinib That Are FUS-DDIT3 Targets In MLS 402-91 Cells DDIT3
Study: PMC8851354
